microRNA set: Arnt
Species: Mus musculus
Database: miEAA, NPInter mature

microRNAs (9):
mmu-miR-26b-3p, mmu-miR-693-3p, mmu-miR-144-3p, mmu-miR-880-3p, mmu-miR-654-3p, mmu-miR-214-3p, mmu-miR-871-5p, mmu-miR-509-3p, mmu-miR-136-3p
